Organism: Sus scrofa
Source: Gene Ontology annotations
Aspect: biological process
Evidence codes: IBA biological aspect of ancestor; IDA direct assay; IEA electronic annotation; ISS sequence or structural similarity

Genes annotated directly (6):
- PNPLA3 (patatin like phospholipase domain containing 3): involved in, IBA; IEA
- GPAM (glycerol-3-phosphate acyltransferase, mitochondrial): involved in, ISS
- ABHD5 (abhydrolase domain containing 5, lysophosphatidic acid acyltransferase): involved in, IBA; IEA; ISS
- DGKG (diacylglycerol kinase gamma): involved in, IBA; IEA
- DGKD (diacylglycerol kinase delta): involved in, IBA; IEA
- DGKA (diacylglycerol kinase alpha): involved in, IDA PMID:23949095; IEA; IBA

Genes annotated directly: involved in, IEA (6):
DGKQ, PLD2, LIPH, LIPI, PLD1, AGPAT1

Genes annotated directly: involved in, IBA (6):
- ABHD8 (abhydrolase domain containing 8)
- DGKB (diacylglycerol kinase beta)
- DGKH (diacylglycerol kinase eta)
- DGKI (diacylglycerol kinase iota)
- DGKK (diacylglycerol kinase kappa)
- DGKZ (diacylglycerol kinase zeta)

GO term: phosphatidic acid biosynthetic process
The chemical reactions and pathways resulting in the formation of phosphatidic acid, any derivative of glycerol phosphate in which both the remaining hydroxyl groups of the glycerol moiety are esterified with fatty acids.
Identifier: GO:0006654
Synonyms: phosphatidate biosynthesis; phosphatidic acid anabolism; phosphatidic acid biosynthesis; phosphatidic acid formation; phosphatidic acid synthesis
Parent terms: is a phosphatidic acid metabolic process; is a glycerophospholipid biosynthetic process
